Organism: Homo sapiens
Source: Probes & Drugs

Targets (6):
- MMP2 (matrix metallopeptidase 2): biochemical pActivity 7.21
- MMP1 (matrix metallopeptidase 1): biochemical pActivity 5.52
- MMP13 (matrix metallopeptidase 13): biochemical pActivity 7.2
- MMP9 (matrix metallopeptidase 9): biochemical pActivity 6.34
- ADAM17 (ADAM metallopeptidase domain 17): biochemical pActivity 9.0; cellular pActivity 9.0
- MMP14 (matrix metallopeptidase 14): biochemical pActivity 6.31

Compound: PD083662
